hair cell differentiation (GO:0035315)
Homo sapiens, miEAA, GO Annotations indirect mature

microRNAs (63):
- hsa-miR-214-3p
- hsa-miR-5010-3p
- hsa-miR-875-5p
- hsa-miR-215-5p
- hsa-miR-8062
- hsa-miR-150-3p
- hsa-miR-3144-3p
- hsa-miR-331-3p
- hsa-miR-200a-3p
- hsa-miR-30a-5p
- hsa-miR-607
- hsa-miR-17-5p
- hsa-miR-183-3p
- hsa-miR-192-5p
- hsa-miR-181a-5p
- hsa-miR-221-3p
- hsa-miR-153-5p
- hsa-miR-34a-3p
- hsa-miR-4517
- hsa-miR-744-5p
- hsa-miR-506-5p
- hsa-miR-7849-3p
- hsa-miR-124-3p
- hsa-miR-548l
- hsa-miR-494-3p
- hsa-miR-377-3p
- hsa-miR-624-3p
- hsa-miR-4255
- hsa-miR-512-5p
- hsa-miR-7108-5p
- hsa-miR-5692c
- hsa-miR-320a-3p
- hsa-miR-770-5p
- hsa-miR-2113
- hsa-miR-34c-3p
- hsa-miR-3973
- hsa-miR-142-3p
- hsa-miR-186-5p
- hsa-miR-3688-5p
- hsa-miR-374b-5p
- hsa-miR-5583-3p
- hsa-miR-375-3p
- hsa-miR-4474-3p
- hsa-miR-101-3p
- hsa-miR-370-3p
- hsa-miR-335-5p
- hsa-miR-532-3p
- hsa-miR-1226-3p
- hsa-miR-4765
- hsa-miR-5692b
- hsa-miR-122b-5p
- hsa-miR-34b-5p
- hsa-miR-34a-5p
- hsa-miR-155-5p
- hsa-miR-369-3p
- hsa-miR-5586-3p
- hsa-miR-520h
- hsa-miR-891a-3p
- hsa-miR-374a-5p
- hsa-miR-3162-3p
- hsa-miR-520g-3p
- hsa-miR-200a-5p
- hsa-miR-885-5p
